Hemolytic anemia due to adenylate kinase deficiency
Homo sapiens, Orphanet rare diseases and associated genes

Hemolytic anemia due to adenylate kinase deficiency is a rare hemolytic anemia due to an erythrocyte nucleotide metabolism disorder characterized by moderate to severe chronic nonspherocytic hemolytic anemia that may require regular blood transfusions and/or splenectomy and may be associated with psychomotor impairment.

Identifier: ORPHA:86817
Parent terms: is a Hemolytic anemia due to an erythrocyte nucleotide metabolism disorder

Associated genes (1):
- AK1 (adenylate kinase 1): disease-causing germline mutation(s), PMID:9432020 PMID:10233365
